Orphnaecus sp. Maanghit-Cave: curated Gene Ontology annotations
Source: UniProt-GOA
Evidence codes: EXP inferred from experiment

extracellular region (cellular component, GO:0005576)
- P0DP96 (Mu-theraphotoxin-Osp1b): located in, EXP PMID:25754331
